# ZFHX4 (zinc finger homeobox 4)

Organism: Homo sapiens
Source: ChEA3 tissue library, skin
Content: genes co-expressed with the factor in samples of this tissue

Co-expressed genes (300):
RP5-905H7.7, KRT8P15, CYCSP29, ZNF833P, RP11-64C12.7, RPL10P15, CAMK2D, GPX8, RP11-114M5.1, GXYLT2, CALU, ZC3H12B, MRPS36P1, FNIP1, PPP1CB, SAR1A, KDELR3, PDE7B, FAM114A1, RP11-46D6.5, RP11-203I2.2, PCDHA9, LUM, SERPINB6, PCNPP5,
RHOBTB3, PHACTR2, SEC31A, DOCK5, RP11-331F4.1, TENT5A, FAP, SEC22B, SNTB2, RP11-553P9.1, ANXA2P3, AC005189.6, MAP1B, CDC42BPA, GIP, FBXO43, RUNX1T1, EEF1A1P19, RBMS3, UGDH, LA16C-3G11.7, LILRA2, RP11-288E14.2, RP11-134G8.2, CTTN,
BICC1, C5orf34, MKRN9P, ACTG1P11, ACTG1P2, EEF1A1P8, TMSB4XP4, PHYH, EEF1A1P14, RPL3P8, EEF1A1P33, GLT8D2, SPCS2P4, HSPB3, DPYSL2, ARID5B, SLC24A2, MAB21L1, RAP2B, COPB2, DUXAP9, RFPL4AP3, SYNJ2BP, TMEM263, NOL8,
EEF1GP1, ZFX, LXN, SPATA31C1, EEF1A1P29, IYD, ART3, RP11-142L1.3, AC007325.1, CCDC102B, PXK, CARMIL1, PTEN, SIM2, CHCHD2P1, CIBAR1, TMEM169, GRIK2, IFITM2, NBPF17P, HNRNPA1L3, CTD-2063L20.1, KAT6B, ECD, PGM3,
FTLP2, FKBP1C, HEG1, RP11-111F16.2, HSP90AA6P, RPS16P9, PCDHB13, RP11-219I21.1, EEF1A1P34, TAS2R4, FTLP3, RPL21P127, CDH18, SGCE, PRICKLE2, RP11-9D8.1, EML1, NR1I3, VAMP5, EEF1A1P22, ZDHHC8BP, ANXA2P1, RP11-402K9.1, AQP6, RPL7P50,
RP11-458D21.5, FAM106A, DNAJC19P3, ARSB, RP11-234A1.1, AC018738.2, NPM1P12, MMP16, RP11-428G5.7, RARS2, ABCC4, CYP3A43, ANKRD29, CIROZ, F2RL3, BAG2, RWDD2B, DYNC2H1, POTEH, RPL3P6, CAPZA1, TRAPPC2, MPV17, RP11-529H22.1, ZEB1,
GOLGA2P11, SLC13A4, DMBT1L1, GOLIM4, TCAM1P, PDGFRA, RP11-169K16.8, ACTBP7, RP11-49K24.6, OSR2, NDUFV2P1, RP11-419L9.1, OTUD6A, RSU1, MSRB3, TMEM35B, RP11-229P13.2, RP11-561O4.1, EEF1A1P28, PIGK, C2orf68, IFT74, CTC-359D24.3, NBPF15, GLRA3,
RPL31P59, ACTBP8, CRTAM, SRP14, GAPDHP21, SVOP, NLRP8, ZNF2, YIPF5, GOLM2, PSMB7P1, DAB2, ZBTB38, HAUS4P1, SPOCK1, MARCKSL1P2, GPC6, EEF1A1P4, GUCY1B1, GAPDHP65, PCDH11Y, CFAP97D1, AC006386.1, AC012005.1, CEP290,
RPS6P20, ANXA2P2, C2CD4A, RPL3P3, LIX1L, EEF1A1P9, LRTM1, KARS1P3, SMAD9, IAH1, MTPAP, ARHGAP1, GAPDHP69, ANXA5, CD33, LSM12, MARCKS, STAT2, ADRA1A, OSTC, CDK7P1, RPL21P7, ARF4, PCDHA10, PHTF1,
PKIG, ILK, XKR5, RP11-64K7.1, EEF1A1P38, RP11-153I24.5, SGCB, TTC39C, ZNF227, GPR173, EXOC3L2, CFI, SUB1P3, STRA6, CACNG8, TTC28, GLIPR1, ZNF969P, SLITRK5, ATP1B4, TOR1AIP2, DDR2, AC063976.7, POLN, RP11-521C10.1,
RP11-566K19.12, RP11-361F15.5, TLR10, CTB-49A3.1, PSME2P2, DDX50P1, BCAT1, RP11-100N21.1, GLIPR2, ERBIN, ZNF226, SRSF6, RPSAP53, PRKD1, SPRED3, NPM1P22, TCF7L2, NUCB2, CNP, SFPQP1, CTD-2542C24.2, DCN, RP11-267J23.1, RPL31P50, ACOXL,
RPL31P53, PIP4K2A, COLGALT1, TFR2, RPL32P14, LBHD1, SYNC, CTC-543D15.1, LYL1, WASHC2EP, HGF, USE1, NPM1P5, RP11-193H5.2, SKP1, GAPDHP72, CLEC18A, TWSG1, ANTXR1, ADAM12, RPL3P9, RP13-146A14.1, GDF5-AS1, RP11-491H9.4, RP11-401E5.2
